# sperm migration through the uterotubal junction

Organism: Rattus norvegicus
Source: Gene Ontology annotations
Aspect: biological process
Evidence codes: ISO sequence orthology

The controlled self-propelled movement of a sperm cell from the uterus through the uterotubal junction (UTJ) into the oviduct, where interaction between the sperm and the UTJ acts as a major selective barrier for sperm, allowing only living, motile, uncapacitated, morphologically normal sperm with intact acrosomes to pass from the uterus into the oviduct.

Genes annotated directly (1):
- Lypd4 (Ly6/Plaur domain containing 4): acts upstream of or within, ISO

Identifier: GO:0160131
Synonyms: sperm migration from the uterus to the oviduct
Parent terms: is a cell migration; part of multicellular organismal reproductive process
